Organism: Homo sapiens
Source: Harmonizome dataset GO Biological Process Annotations
Set type: biological process
Association: gene-biological process associations from curated gene annotations
Measurement: association by literature curation

Genes (12):
ABCA7, SORL1, FLOT2, CLU, HAP1, TMED10, APOE, GSAP, FKBP1A, OLFM1, LRRTM3, PICALM

Gene list: regulation of amyloid precursor protein catabolic process
Any process that modulates the frequency, rate or extent of amyloid precursor protein catabolic process. (Gene Ontology, GO_1902991)
Link: http://amigo.geneontology.org/amigo/term/GO:1902991
